positive regulation of T cell chemotaxis
Mus musculus, Gene Ontology annotations

Any process that increases the rate, frequency or extent of T cell chemotaxis. T cell chemotaxis is the directed movement of a T cell in response to an external stimulus.

Identifier: GO:0010820
Parent terms: is a regulation of T cell chemotaxis; is a positive regulation of lymphocyte chemotaxis; is a positive regulation of T cell migration
Regulates: positively regulates T cell chemotaxis
Aspect: biological process
Evidence codes: IBA biological aspect of ancestor; IDA direct assay; IEA electronic annotation; IMP mutant phenotype; ISO sequence orthology; ISS sequence or structural similarity; TAS traceable author statement

Genes annotated directly (11):
- Ccr2 (C-C motif chemokine receptor 2): involved in, IDA PMID:18586982
- Ccl27a (C-C motif chemokine ligand 27A): acts upstream of or within, IDA PMID:10588729
- Xcl1 (chemokine (C motif) ligand 1): involved in, IDA PMID:8757601; IDA PMID:9029087
- Cxcl13 (C-X-C motif chemokine ligand 13): involved in, ISS; ISO
- Ccl21a (C-C motif chemokine ligand 21 (serine)): involved in, IMP (occurs in T cell; part of cellular response to chemokine; has input Ccr7) PMID:27400149
- Tmem102 (transmembrane protein 102): acts upstream of or within, IMP PMID:23620790
- Tnfsf14 (tumor necrosis factor (ligand) superfamily, member 14): acts upstream of or within, IDA (positively regulates T cell chemotaxis) PMID:21236258
- Ccl5 (C-C motif chemokine ligand 5): involved in, ISS; ISO; IEA
- Stk39 (serine/threonine kinase 39): involved in, IBA; IEA; ISO
- Oxsr1 (oxidative-stress responsive 1): involved in, IMP (occurs in T cell; part of cellular response to chemokine) PMID:27400149; IBA; IEA; ISO
- Ccr7 (C-C motif chemokine receptor 7): involved in, TAS PMID:21051556

Genes annotated directly: involved in, IEA; ISO (4):
Wnk1, Adam10, Adam17, Wnt5a
